Organism: Caenorhabditis elegans
Source: WormEnrichr library Coexpression Predicted GO Molecular Function 2018
Set type: genes predicted for the term from their co-expression with genes already linked to it

Genes (116):
- che-3 (Cytoplasmic dynein 2 heavy chain 1)
- ZC190.4 (SAM domain-containing protein)
- tom-1 (Lethal giant larvae homologue 2 domain-containing protein;V-SNARE coiled-coil homology domain-containing protein)
- saeg-1 (Suppressor of activated egl-4 protein 1)
- egl-15 (Myoblast growth factor receptor egl-15;receptor protein-tyrosine kinase)
- daf-4 (Cell surface receptor daf-4;Serine/threonine-protein kinase receptor;receptor protein serine/threonine kinase)
- unc-82 (Protein kinase domain-containing protein)
- gar-3 (Muscarinic acetylcholine receptor gar-3)
- unc-68 (Ryanodine receptor)
- unc-16 (JNK-interacting protein)
- eps-8 (SAM domain-containing protein;SH3 domain-containing protein)
- unc-96 (CRE-UNC-96 protein)
- slo-2 (RCK N-terminal domain-containing protein)
- tps-1 (Alpha,alpha-trehalose-phosphate synthase)
- cfi-1 (AT-rich interactive domain-containing protein cfi-1)
- abts-3 (Bicarbonate transporter-like transmembrane domain-containing protein)
- unc-53 (Adapter protein unc-53;Calponin-homology (CH) domain-containing protein)
- gid-2 (RING-Gid-type domain-containing protein)
- lgc-39 (Ligand-Gated ion Channel)
- unc-49 (Gamma-aminobutyric acid receptor subunit beta;Neur_chan_memb domain-containing protein;Neurotransmitter-gated ion-channel ligand-binding domain-containing protein;Neurotransmitter-gated ion-channel transmembrane domain-containing protein;uncharacterized protein)
- dlk-1 (Mitogen-activated protein kinase kinase kinase dlk-1)
- unc-2 (Voltage-dependent calcium channel type A subunit alpha-1)
- atgp-1 (Aamy domain-containing protein;alpha-glucosidase)
- mrp-1 (ABC-type glutathione-S-conjugate transporter)
- syd-1 (Rho GTPase-activating protein syd-1)
- aex-3 (MAP kinase-activating death domain protein)
- lrk-1 (Leucine-rich repeat serine/threonine-protein kinase 1)
- nhr-3 (Nuclear hormone receptor family member nhr-3)
- cccp-1 (CARD domain-containing protein)
- pdfr-1 (Calcitonin receptor-like protein 1)
- unc-73 (CRAL-TRIO domain-containing protein;DH domain-containing protein;Rho guanine nucleotide exchange factor 26;Triple functional domain protein)
- unc-9 (Innexin;Innexin unc-9)
- unc-103 (Cyclic nucleotide-binding domain-containing protein;Potassium voltage-gated channel unc-103)
- mca-2 (Calcium-transporting ATPase)
- mef-2 (MEF2 transcription factor homolog)
- gap-1 (C2 domain-containing protein;GTPase Activating Protein family;Ras GTPase-activating protein gap-1)
- plc-1 (1-phosphatidylinositol 4,5-bisphosphate phosphodiesterase epsilon-1;Phosphoinositide phospholipase C)
- unc-14 (RUN domain-containing protein)
- hda-4 (Histone deacetylase 4)
- lin-18 (Inactive tyrosine-protein kinase RYK)
- avr-15 (Ig-like domain-containing protein;Neurotransmitter-gated ion-channel transmembrane domain-containing protein)
- pgp-10 (P-GlycoProtein related)
- dep-1 (Receptor-type tyrosine-protein phosphatase dep-1)
- vab-10 (Calponin-homology (CH) domain-containing protein;GAR domain-containing protein;Microtubule-actin cross-linking factor 1;Nesprin-1;Spectrin beta chain)
- unc-80 (Protein unc-80)
- kin-2 (cAMP-dependent protein kinase regulatory subunit)
- cca-1 (Voltage-dependent T-type calcium channel subunit alpha)
- jnk-1 (Stress-activated protein kinase jnk-1)
- kvs-5 (BTB domain-containing protein)
- rpm-1 (E3 ubiquitin-protein ligase rpm-1)
- dnbp-1 (SH3 domain-containing GRB2-like protein;SH3 domain-containing protein)
- exc-7 (RRM domain-containing protein)
- sem-4 (Spalt-like protein sem-4)
- pitp-1 (DDHD domain-containing protein)
- twk-8 (Potassium channel domain-containing protein)
- tat-2 (Phospholipid-transporting ATPase)
- mlk-1 (Mitogen-activated protein kinase kinase kinase mlk-1)
- pde-4 (Phosphodiesterase;putative 3',5'-cyclic-AMP phosphodiesterase pde-4)
- kin-29 (Serine/threonine-protein kinase kin-29)
- hif-1 (Hypoxia-inducible factor 1;PAS domain-containing protein)
- unc-10 (Rab-3-interacting molecule unc-10)
- fut-8 (Alpha-(1,6)-fucosyltransferase)
- inx-5 (Innexin-5)
- ptp-3 (Tyrosine-protein phosphatase Lar-like;protein-tyrosine-phosphatase)
- inx-1 (Innexin)
- egl-19 (Voltage-dependent L-type calcium channel subunit alpha)
- kin-36 (Protein kinase domain-containing protein)
- lat-2 (Latrophilin-like protein LAT-2)
- tax-6 (Serine/threonine-protein phosphatase 2B catalytic subunit)
- nep-2 (Neprilysin-2)
- inx-10 (Innexin;Innexin-10)
- pef-1 (Serine/threonine-protein phosphatase with EF-hands pef-1)
- zfh-2 (Zinc Finger and Homeobox;Zinc finger homeobox protein 4;Zinc finger protein)
- unc-13 (Phorbol ester/diacylglycerol-binding protein unc-13;Protein kinase C)
- kcc-2 (K+/Cl-Cotransporter)
- mgl-2 (G-protein coupled receptors family 3 profile domain-containing protein)
- F43B10.1 (EF-hand domain-containing protein)
- clip-1 (CAP-Gly domain-containing linker protein 1 homolog)
- vhp-1 (Tyrosine-protein phosphatase vhp-1;protein-tyrosine-phosphatase)
- ccch-1 (C3H1-type domain-containing protein)
- slo-1 (BK channel;Calcium-activated potassium channel slo-1)
- gpa-17 (G Protein, Alpha subunit)
- ace-2 (Carboxylic ester hydrolase)
- ckr-2 (G-protein coupled receptors family 1 profile domain-containing protein)
- nhl-1 (RING finger protein nhl-1;RING-type domain-containing protein)
- unc-104 (Kinesin-like protein unc-104)
- kgb-1 (GLH-binding kinase 1)
- inx-6 (Innexin-6)
- unc-89 (Muscle M-line assembly protein unc-89)
- gpcp-1 (Putative glycerophosphocholine phosphodiesterase GPCPD1 homolog 1)
- unc-43 (Calcium/calmodulin-dependent protein kinase II association-domain domain-containing protein;Calcium/calmodulin-dependent protein kinase type II)
- tmc-1 (Transmembrane channel-like protein 1)
- gbb-1 (G-protein coupled receptors family 3 profile domain-containing protein;Gamma-aminobutyric acid type B receptor subunit 1)
- vha-5 (V-type proton ATPase 116 kDa subunit a 2)
- dgk-1 (Diacylglycerol kinase)
- klp-4 (Kinesin motor domain-containing protein)
- shl-1 (BTB domain-containing protein)
- F21D12.3 (Amino acid transporter transmembrane domain-containing protein)
- soc-2 (Leucine-rich repeat protein soc-2)
- sma-9 (Transcription factor sma-9)
- tub-2 (Tubby C-terminal domain-containing protein)
- bar-1 (Beta-catenin/armadillo-related protein 1)
- aat-5 (Amino Acid Transporter)
- cst-2 (Serine/threonine-protein kinase cst-1)
- let-756 (Protein let-756)
- F54D1.6 (uncharacterized protein)
- Y42A5A.1 (Aminopeptidase)
- lin-14 (Protein lin-14)
- egl-44 (TEA domain-containing protein;Transcription enhancer factor-like protein egl-44)
- klp-3 (Kinesin-like protein;Kinesin-like protein klp-3)
- pde-1 (Phosphodiesterase;putative 3',5'-cyclic phosphodiesterase pde-1)
- camt-1 (Calmodulin-binding transcription activator homolog 1)
- cpna-5 (Copine family protein 5)
- tpa-1 (Protein kinase C-like 1)
- sma-10 (Leucine-rich repeats and immunoglobulin-like domains protein sma-10)
- unc-36 (Voltage-dependent calcium channel unc-36)

Set: MAP kinase kinase kinase activity (GO:0004709)
